positive regulation of platelet-derived growth factor receptor signaling pathway
Homo sapiens, Gene Ontology annotations

Any process that increases the frequency, rate or extent of the platelet-derived growth factor receptor signaling pathway.

Identifier: GO:0010641
Synonyms: positive regulation of platelet-derived growth factor receptor signalling pathway
Parent terms: is a positive regulation of signal transduction; is a regulation of platelet-derived growth factor receptor signaling pathway
Regulates: positively regulates platelet-derived growth factor receptor signaling pathway
Child terms with annotated genes: positive regulation of platelet-derived growth factor receptor-beta signaling pathway (2)
Aspect: biological process
Evidence codes: IDA direct assay

Genes annotated directly (5):
- F3 (coagulation factor III, tissue factor): involved in, IDA PMID:17991872
- F7 (coagulation factor VII): involved in, IDA PMID:17991872
- IL1B (interleukin 1 beta): involved in, IDA PMID:16477012
- IL1R1 (interleukin 1 receptor type 1): involved in, IDA PMID:16477012
- MIR296 (microRNA 296): involved in, IDA (occurs in brain microvascular endothelial cell) PMID:18977327

Further genes annotated to more specific terms (2):
- HIP1R (huntingtin interacting protein 1 related)
- HIP1 (huntingtin interacting protein 1)
